Organism: Homo sapiens
Source: ChEA3 tissue library, breast
Content: genes co-expressed with the factor in samples of this tissue

Co-expressed genes (300):
POLR2K CIAO2A HPRT1 TIMM9 COX17 RBM17 GCSH ATP5MF SNRPE UBE2N NDUFB4 SNU13 ENY2 GNG5 HNRNPD NDUFA1 CCNK LSM5 FKBP3 SNRPD3 COX7C EBAG9 COX5A RTL8A RP9
SOD1 UQCRB NUTF2 RHEB UBE2I ATP5IF1 RPL30 RBIS SUMO1 MRPS21 HSBP1 LYSET PSMA5 SEM1 CSTB TXN COX7B CMAS PABIR2 UBE2B DPY30 EMC2 NDUFB3 COX6A1 ATP5F1E
AC110615.1 PSMA3 TIMMDC1 RPL35A LSM4 PSMB2 UBE2A POLE4 ANAPC13 CSNK2B NDUFAF6 RP11-691N7.6 HINT1 RTL8B COX7A2L PPIA BRK1 ARPC3 RABIF PSENEN CHMP5 MRPL57 HMGN2 CETN2 RPS29
GON7 VPS29 RPIA RNF7 NDUFB10 FANCL YWHAZ MORN2 BOLA2 NDUFB6 RPS20 ATP6V0E1 SNRPGP2 CACYBP MTERF3 PDAP1 SMDT1 MCUB NDUFAB1 HSPE1 PSMG1 NHP2 C19orf73 RPS15A ANP32B
HDDC2 TOMM5 NTAQ1 RAC1 NAA20 RMI2 COXFA4 MKKS DNAJC8 COA4 RIDA MSRB2 RPL37 SRSF7 NDUFC1 ZNG1B GTF3A UQCRQ POLR2J DAP3 RUMY4 OR7E14P NME2 SEC61B RPS21
MYCBP MND1 GLRX2 JTB CHRAC1 RP11-886H22.1 ACP1 MED30 RP11-461G12.2 MICOS10 THOC7 NGDN SUMO3 EIF3E TRMT112 DUT RPP40 CFL1 VPS72 PIGC MIX23 SKP1 CMC1 PSMG2 SLC25A14
UBE2V2 MCTS1 TMEM14A RPL13AP3 RP11-49K24.6 GTF2A2 UBE2D2 MTX2 MRPL47 PSME3IP1 TSEN15 RANBP1 RPS25 BTF3L4 BTF3 SERP1 PDCD5 SNRPG DMAC1 VAPA RAP1A RNF181 DCAF13 SLC25A43 SMIM15
PYURF AP3S1 DCTPP1 NUDT5 PTMA SPG21 CDKN2A LDOC1 TATDN1 RPL11 SPTSSA LSM3 TMEM183A CMC2 POMP ATIC PTGES3 UGT1A8 CISD2 COMMD3 TMEM179B EIF2AK1 SUMO2 NBDY PCBP1
RAB2A MT-CO2 RPA3 RP11-561B11.2 TIMM8A TAF11 CNIH1 BANF1 OR7E38P UCHL5 RPL41 TCEAL4 COX5B RPL17-C18orf32 CDKN3 UBE2V1 ENSA MGME1 MYL12B RAB1A MRPL33 SF3B6 OARD1 GGCT CENPH
TSEN34 PAICSP1 ATP6V1C1 ESD SELENOF MAGOH POP7 SH2D7 RPP25 PFDN2 MRPL51 EMC8 COX20P1 TMEM126B PDCL3 RP11-234A1.1 MEAF6 HIKESHI HMGN1 FIS1 RP11-819M15.2 CCZ1 JPT1 ATP23 RAB5IF
ATP5PB SSB SELENOT RP11-428J1.2 TRAPPC3 ARPC5 RPL10AP2 DUSP12 PARK7 ATP5MG COMMD5 CDK4 STMN1 GADD45GIP1 SUB1 H3-3A CYRIB PSMB1 JAGN1 RBX1 MZT1 EMD SSBP1 COA5 GABARAPL2
ZDHHC6 MTHFS MRPS14 PRR13 RPL22 FAM162A CCDC59 MIS18A RPS6 NEDD8 ATP5MC2 RPL39 CDCA4 DPH3 HNRNPA3 C11orf98 NR2C2AP LYSMD2 H2AZ1 PTRHD1 RNF2 DBI UQCRH BUD31 EIF1

Transcription factor: ZNF706 (zinc finger protein 706)
